Organism: Caenorhabditis elegans
Source: WormEnrichr library GO Biological Process AutoRIF Predicted zscore
Set type: genes predicted for the term from their co-expression with genes already linked to it

Genes (200):
aagr-4, acn-1, acy-3, alg-1, alp-1, apa-2, asd-2, atgp-1, attf-4, bam-2, bar-1, bicd-1, blmp-1, bus-8, C01B10.11, C05C8.7, C05D10.4, C09F9.2, C14B9.2, C14H10.3, C33D9.3, C34C12.6, C34F6.10, cdh-1, cdh-12,
cdh-5, clc-8, clec-180, cyp-42A1, dapk-1, dbd-2, deb-1, dec-7, dep-1, dnbp-1, dnj-7, dpy-11, dpy-18, dpy-2, dpy-3, dpy-7, dre-1, dys-1, eef-1A.2, eff-1, egl-13, egl-15, egl-19, egl-44, eps-8,
exc-7, F07A11.4, F10G8.8, F13D11.4, F13D2.1, F14B8.5, F21C10.7, F23H12.5, F30H5.3, F32B5.7, F43B10.1, F44E2.4, F49E10.2, F54D1.6, F56D3.1, fasn-1, fbn-1, fdgt-1, fkb-3, fkb-5, fln-2, fozi-1, frm-5.1, gei-1, gfrl-1,
gldi-9, glf-1, gly-6, gon-1, grd-1, grh-1, H03E18.1, H11E01.3, H42K12.3, hif-1, hlb-1, hum-4, hum-6, igcm-1, inx-13, inx-5, itx-1, jac-1, jmjd-3.1, jph-1, K02G10.5, K10D3.4, kin-2, kin-20, klc-2,
klp-3, ldb-1, let-4, let-653, let-805, lgx-1, lin-17, lin-42, lipl-6, lit-1, lron-9, ltd-1, madd-2, maph-1.1, mboa-1, meic-1, mig-10, mlt-11, mlt-8, mlt-9, mrp-1, mua-3, mxt-1, myrf-1, myrf-2,
nhr-41, noah-1, noah-2, oac-46, pamn-1, pan-1, pat-2, peb-1, phy-2, plx-2, prmn-1, pry-1, ptc-3, ptp-1, ptp-3, ptr-1, ptr-11, ptr-19, ptr-4, R03H10.2, rgl-1, rig-6, rml-4, rml-5, shn-1,
slo-1, sma-9, soc-2, sorb-1, spc-1, subs-4, sup-37, sups-1, syg-1, sym-1, T03D8.6, T04B8.5, T19B10.2, T19B10.5, T19C4.1, T23F2.2, T27A10.6, T28D6.4, tag-278, tax-6, tln-1, tmc-2, tmem-24, tsp-14, ttyh-1,
uig-1, unc-112, unc-44, unc-49, unc-52, unc-53, unc-68, unc-70, unc-73, unc-82, unc-83, vab-19, W01C8.5, wdr-62, Y43F4A.1, Y57G11C.31, Y64G10A.7, Y65B4BL.1, Y73E7A.8, ZC123.1, ZC190.4, ZC513.7, zfh-2, zmp-2, zoo-1

Gene set: positive regulation of proteolysis (GO:0045862)
